Organism: Candida tropicalis MYA-3404
Source: Gene Ontology annotations
Aspect: molecular function
Evidence codes: IEA electronic annotation

Genes annotated directly: enables, IEA (4):
- AIP2
- ALO1 (D-arabinono-1,4-lactone oxidase)
- CTRG_04364 (uncharacterized protein)
- DLD1 (Dld1p)

GO term: UDP-N-acetylmuramate dehydrogenase activity
Catalysis of the reaction: UDP-N-acetyl-alpha-D-muramate + NADP+ = UDP-N-acetyl-3-O-(1-carboxyvinyl)-alpha-D-glucosamine + NADPH + H+.
Identifier: GO:0008762
Parent terms: is a oxidoreductase activity, acting on the CH-CH group of donors, NAD or NADP as acceptor
